Organism: Homo sapiens
Source: Human Phenotype Ontology gene annotations

Genes with this phenotype in their diseases (7):
- GNB1 (G protein subunit beta 1): intellectual developmental disorder, autosomal dominant 42 (OMIM:616973, 1/13)
- HDC (histidine decarboxylase): Tourette syndrome (OMIM:137580)
- MOCS3 (molybdenum cofactor synthesis 3): Molybdenum cofactor deficiency, type B2 (OMIM:621373, 1/1)
- PANK2 (pantothenate kinase 2): pantothenate kinase-associated neurodegeneration (OMIM:234200, 1/14)
- SLITRK1 (SLIT and NTRK like family member 1): Tourette syndrome (OMIM:137580)
- SLITRK2 (SLIT and NTRK like family member 2): intellectual developmental disorder, X-linked 111 (OMIM:301107, 1/8)
- VPS13A (vacuolar protein sorting 13 homolog A): Choreoacanthocytosis (ORPHA:2388, frequent)

Phenotype: Phonic tics
Tics are defined as movements or sounds that resemble physiological motor behaviors, but are typically inopportune to social context and appear sudden, repetitive, and often exaggerated. Tic vocalizations commonly termed vocal or phonic tics may include any possible sound (eg, sniffing, coughing, throat clearing, whistling, or grunting), word, or sentence and are most commonly encountered within the spectrum of primary tic disorders, as Tourette syndrome.
Identifier: HP:0100035
Synonyms: Verbal tics; Vocal tics
Parent terms: is a Tics; is a Involuntary vocalization
